Gene set: Atrial Fibrillation
Species: Homo sapiens
Database: Enrichr library PhenGenI Association 2021
Set type: genes mapped to variants associated with a trait
Resource: https://www.ncbi.nlm.nih.gov/gap/phegeni

Genes (108):
ABCA12 AGAP5 AIFM1P1 AKR1B1P6 AOPEP APOB APOC1 ARL5B ATP2B1 BAZ1B BCL3 BSX CAV1 CD200 CELSR2 CERT1 CETP CHCHD2P9 CNTN5 CYP21A2 DMRTA1 DNAH2 DNAJB9 DUSP6 ESR2
FADS1 FERD3L FTH1P3 FTO GCKR GEMIN8P1 GORAB GRHL1 HCN4 HERPUD1 HMCN1 HMGCR ITPK1 KCNN3 LINC00861 LINC02903 LIPC LOC101928694 LPIN3 LPL LRRC63 LSM1P1 LY96 MAML3 MAPRE1P2
MIR297 MIR3144 MTHFR MX1 NFKB1 NRBP1 PCDH7 PITX2 PLCG1 POC1B POC5 POLK POLR1F PRDM1 PRRX1 RAD23BP2 RAD51B RBFOX1 RNA5SP215 RNA5SP87 RNU7-2P RPL13AP24 RPL23AP81 RPL30P9 RPL31P42
RPL34P23 RPL35P3 RPL6P5 RPL7P58 RPLP1 SEMA3E SEMA5B SIK3 SLC30A3 SLC39A8 SPSB4 SRMP1 SUGP1 SULF2 SUMO2P5 SYNE2 SYNPO2L TCF12 TCF7L2 TDRD15 TEAD4 THEMIS3P TLE4 TMPRSS2 TRIB1
UBA52P6 USO1 VENTXP1 WDPCP WNT8A ZCCHC8 ZFHX3 ZPR1
